# U6 snRNA 3'-end processing

Organism: Dictyostelium discoideum
Source: Gene Ontology annotations
Aspect: biological process
Evidence codes: IBA biological aspect of ancestor; IEA electronic annotation

Any process involved in forming the mature 3' end of a U6 snRNA molecule.

Genes annotated directly (1):
- DDB_G0279967 (UPF0406 family protein): involved in, IEA; IBA

Identifier: GO:0034477
Synonyms: U6 snRNA 3' end processing
Parent terms: is a snRNA 3'-end processing
